Organism: Homo sapiens
Source: Enrichr library Rare Diseases AutoRIF ARCHS4 Predictions
Set type: genes associated with a disease
Resource: https://amp.pharm.mssm.edu/geneshot/

Genes (200):
ABCA7, ADA2, ADAM8, ADCY7, ADGRE5, AKNA, ALOX5, ANXA11, AOAH, AP5B1, APBB1IP, APOBR, APOL3, ARAP1, ARHGAP25, ARHGAP27, ARHGAP30, ARHGAP4, ARHGAP45, ARHGAP9, ARHGEF1, ARPC1B, ARRB2, BCL3, BTN3A1,
BTN3A3, CARD11, CCDC88B, CCR1, CCR5, CD3E, CD4, CD48, CD53, CDC42SE1, CHST11, CORO1A, CORO7, CSF2RB, CSK, CTDSP1, CTSS, CYBA, CYTH1, CYTH4, DEF6, DENND1C, DENND2D, DENND4B, DHX58,
DOCK2, DOCK8, EFHD2, EHBP1L1, EHD1, ELF4, ETS1, EVI2B, FERMT3, FGD3, FGR, FMNL1, GBP2, GIMAP5, GMIP, GNAI2, GPSM3, GRK2, GRK6, HCK, HCLS1, HLA-A, HLA-B, HLA-C, HLA-E,
IKZF1, IL10RA, IL16, IL17RA, IL4R, IL6R, IRF1, IRF9, ISG20, ISY1-RAB43, ITGAL, ITGAX, JAK3, KIAA0040, KLF13, LAPTM5, LCP1, LCP2, LGALS9, LILRB2, LILRB3, LITAF, LRCH4, LSP1, LYN,
MAN2B1, MGAT1, MOB3A, MPEG1, MX2, MYD88, MYO1F, MYO1G, MYO9B, NADK, NBEAL2, NCF1, NCF1B, NCF1C, NCF2, NCF4, NCKAP1L, NFKB1, NFKB2, NINJ1, NLRC5, NOD2, OAS2, OGFR, OSCAR,
PARP10, PARP12, PARVG, PIK3AP1, PIK3CD, PIK3R5, PILRA, PLCB2, PLEKHO2, PPM1M, PPP1R18, PPP6R1, PRKCD, PRKCH, PSD4, PSTPIP1, PTK2B, PTPN6, PTPRC, RAC2, RAPGEF1, RASAL3, RASGRP2, RASSF5, RELB,
RGS14, RHOG, RIN3, RNF166, RNF19B, RPS6KA1, RUNX3, SASH3, SBNO2, SECTM1, SELPLG, SH3BP1, SIGLEC9, SIPA1, SLC15A3, SMAP2, SPI1, SQOR, STAT5A, STAT5B, STAT6, STXBP2, SUN2, TAGAP, TAP1,
TBC1D10C, TCIRG1, TEP1, TFEB, TGFB1, THEMIS2, TLR2, TLR8, TMC6, TMC8, TNFRSF14, TNFRSF1B, TNIP1, TRAF1, TRIM25, TYK2, TYMP, UNC13D, UNC93B1, VASP, VAV1, VSIR, WAS, WIPF1, ZAP70

Set: Lymphomatoid granulomatosis
